Fur-2 iModulon
Staphylococcus aureus USA300, iModulonDB, dataset staph_precise165

Regulator: Fur
Function: Misc. Metabolism
Category: regulatory
Overlap with the known regulon: precision 100%, recall 17%
Method: independent component analysis of an RNA expression compendium
Expression variance explained: 0.46%

Member genes:
- sbnA (USA300HOU_RS00605): siderophore biosynthesis protein SbnA [Amino acid transport and metabolism]
- arcB (USA300HOU_RS00610): 2,3-diaminopropionate biosynthesis protein SbnB [Amino acid transport and metabolism]
- sbnC (USA300HOU_RS00615): siderophore biosynthesis protein SbnC [Secondary metabolites biosynthesis, transport, and catabolism]
- mdtG (USA300HOU_RS00620): MFS transporter [Carbohydrate transport and metabolism]
- iucA (USA300HOU_RS00625): siderophore biosynthesis protein SbnE [Secondary metabolites biosynthesis, transport, and catabolism]
- iucC (USA300HOU_RS00630): siderophore biosynthesis protein SbnF [Secondary metabolites biosynthesis, transport, and catabolism]
- sbnG (USA300HOU_RS00635): siderophore biosynthesis protein SbnG [Carbohydrate transport and metabolism]
- sbnH (USA300HOU_RS00640): diaminopimelate decarboxylase [Amino acid transport and metabolism]
